Compound: FTI-277
Species: Homo sapiens
Database: Probes & Drugs

Targets (4):
- FFP: biochemical pActivity 4.8
- FNTA (farnesyltransferase, CAAX box, subunit alpha): biochemical pActivity 8.35
- FNTB (farnesyltransferase, CAAX box, subunit beta): biochemical pActivity 8.35
- FTL (ferritin light chain): biochemical pActivity 4.55
